Organism: Xenopus laevis
Source: Gene Ontology annotations
Aspect: cellular component
Evidence codes: IEA electronic annotation

Genes annotated directly: part of, IEA (4):
- snrpa.S (small nuclear ribonucleoprotein polypeptide A S homeolog)
- snrpb2.L (small nuclear ribonucleoprotein polypeptide B L homeolog)
- snrpb2.S (small nuclear ribonucleoprotein polypeptide B S homeolog)
- snrpd2.L (small nuclear ribonucleoprotein D2 polypeptide L homeolog)

Further genes annotated to more specific terms (30):
- cd2bp2.L (CD2 (cytoplasmic tail) binding protein 2 L homeolog)
- cd2bp2.S (CD2 (cytoplasmic tail) binding protein 2 S homeolog)
- cfap410.S (cilia and flagella associated protein 410 S homeolog)
- lsm3.L (LSM3 homolog, U6 small nuclear RNA and mRNA degradation associated L homeolog)
- lsm3.S (LSM3 homolog, U6 small nuclear RNA and mRNA degradation associated S homeolog)
- lsm8.L (LSM8 homolog, U6 small nuclear RNA associated L homeolog)
- lsm8.S (LSM8 homolog, U6 small nuclear RNA associated S homeolog)
- luc7l.L (LUC7-like L homeolog)
- luc7l.S (LUC7-like S homeolog)
- luc7l2.S (LUC7-like 2 pre-mRNA splicing factor S homeolog)
- luc7l3.L (LUC7-like 3 pre-mRNA splicing factor L homeolog)
- luc7l3.S (LUC7-like 3 pre-mRNA splicing factor S homeolog)
- prpf3.S (pre-mRNA processing factor 3 S homeolog)
- prpf31.L (pre-mRNA processing factor 31 L homeolog)
- prpf31.S (pre-mRNA processing factor 31 S homeolog)
- sart1.S (SART1, U4/U6.U5 tri-snRNP-associated protein 1 S homeolog)
- sf3b1.L (splicing factor 3b subunit 1 L homeolog)
- sf3b1.S (splicing factor 3b subunit 1 S homeolog)
- sf3b5.S (splicing factor 3b subunit 5 S homeolog)
- snrnp40.L (small nuclear ribonucleoprotein, U5 40kDa subunit L homeolog)
- snrnp40.S (small nuclear ribonucleoprotein, U5 40kDa subunit S homeolog)
- snrnp70.L (small nuclear ribonucleoprotein, U1 70kDa subunit L homeolog)
- snrpc.S (small nuclear ribonucleoprotein polypeptide C S homeolog)
- snrpd3.L (small nuclear ribonucleoprotein D3 polypeptide L homeolog)
- snrpe.L (small nuclear ribonucleoprotein polypeptide E L homeolog)
- snrpe.S (small nuclear ribonucleoprotein polypeptide E S homeolog)
- snrpf.S (small nuclear ribonucleoprotein polypeptide F S homeolog)
- snu13.S (small nuclear ribonucleoprotein 13 S homeolog)
- txnl4a.S (thioredoxin like 4A S homeolog)
- txnl4b.S (thioredoxin like 4B S homeolog)

GO term: spliceosomal snRNP complex
A small ribonucleoprotein complex involved in formation of the spliceosome.
Identifier: GO:0097525
Parent terms: is a small nuclear ribonucleoprotein complex
Child terms with annotated genes: U5 snRNP (8); U1 snRNP (12); U2 snRNP (5); U4 snRNP (4); U6 snRNP (4); U4atac snRNP (2); spliceosomal tri-snRNP complex (16)
